# autosomal recessive spinocerebellar ataxia 10

Organism: Rattus norvegicus
Source: Alliance of Genome Resources disease annotations
Evidence codes: IEA electronic annotation

An autosomal recessive cerebellar ataxia that is characterized by ataxia, dysarthria, nystagmus and marked cerebellar atrophy, has material basis in mutation in the ANO10 gene.

Associated genes (1):
- Ano10 (anoctamin 10): implicated via orthology, IEA based on ANO10 (Hsa)

Identifier: DOID:0050999
Synonyms: SCAR10
Parent terms: is a autosomal recessive cerebellar ataxia
